Fundus dystrophy pseudoinflammatory of Sorsby
Homo sapiens, Enrichr library Rare Diseases AutoRIF Gene Lists

Set type: genes associated with a disease
Resource: https://amp.pharm.mssm.edu/geneshot/

Genes (24):
- APC (APC regulator of Wnt signaling pathway)
- BCR (BCR activator of RhoGEF and GTPase)
- BRCA1 (BRCA1 DNA repair associated)
- CDH1 (cadherin 1)
- CDH13 (cadherin 13)
- CDK4 (cyclin dependent kinase 4)
- CDKN1A (cyclin dependent kinase inhibitor 1A)
- CDKN1B (cyclin dependent kinase inhibitor 1B)
- CDKN2A (cyclin dependent kinase inhibitor 2A)
- CDX1 (caudal type homeobox 1)
- COL4A1 (collagen type IV alpha 1 chain)
- DAPK1 (death associated protein kinase 1)
- DNMT1 (DNA methyltransferase 1)
- EFEMP1 (EGF-like fibulin extracellular matrix protein 1)
- MAGEA1 (MAGE family member A1)
- MGMT (O-6-methylguanine-DNA methyltransferase)
- MYOD1 (myogenic differentiation 1)
- PTEN (phosphatase and tensin homolog)
- RALGDS (ral guanine nucleotide dissociation stimulator)
- RPE (ribulose-5-phosphate-3-epimerase)
- SFRP1 (secreted frizzled related protein 1)
- TIMP3 (TIMP metallopeptidase inhibitor 3)
- VHL (von Hippel-Lindau tumor suppressor)
- WT1 (WT1 transcription factor)
